Disease: congenital nonspherocytic hemolytic anemia 9
Species: Mus musculus
Database: Alliance of Genome Resources disease annotations
Description: A congenital nonspherocytic hemolytic anemia that has material basis in hemizygous or heterozygous mutation in the GATA1 gene on chromosome Xp11.
Identifier: DOID:0051008
Synonyms: CNSHA9; HAEADA; Hemolytic Anemia due to Elevated Adenosine Deaminase; Hemolytic Anemia due to Elevated Erythrocyte ADA
Parent terms: is a X-linked recessive disease; is a congenital nonspherocytic hemolytic anemia
Evidence codes: IEA electronic annotation

Associated genes (1):
- Gata1 (GATA binding protein 1): implicated via orthology, IEA based on GATA1 (Hsa)
